Organism: Sus scrofa
Source: Gene Ontology annotations
Aspect: molecular function
Evidence codes: IBA biological aspect of ancestor; IEA electronic annotation

Genes annotated directly (1):
- UXS1: enables, IEA; IBA

GO term: UDP-glucuronate decarboxylase activity
Catalysis of the reaction: H+ + UDP-alpha-D-glucuronate = CO2 + UDP-alpha-D-xylose.
Identifier: GO:0048040
Synonyms: UDP-glucuronic acid decarboxylase activity
Parent terms: is a carboxy-lyase activity
